microRNA set: GO0006939 smooth muscle contraction
Species: Mus musculus
Database: miEAA, miRWalk GO mature

microRNAs (8):
- mmu-miR-149-5p
- mmu-miR-19b-3p
- mmu-miR-24-3p
- mmu-miR-26a-5p
- mmu-miR-301b-3p
- mmu-miR-340-5p
- mmu-miR-425-5p
- mmu-miR-7b-5p
